Organism: Oryza sativa
Source: Plant Cell Marker DataBase
Tissue: flower

Markers, bulk rna-seq evidence (988):
- ChrSy.fgenesh.gene.85
- DEFL10
- GA20OX3: PMID 21226959, 32149461
- LOC107275436
- LOC107275449
- LOC107275617
- LOC107275756
- LOC107275787
- LOC107275938: PMID 22443345, 27447945
- LOC107275967
- LOC107276378
- LOC107276404
- LOC107276456
- LOC107276466
- LOC107276473
- LOC107276678
- LOC107276717
- LOC107276726
- LOC107276728
- LOC107276773
- LOC107276833
- LOC107276970
- LOC107277039
- LOC107277085
- LOC107277169 (classical arabinogalactan protein 6)
- LOC107277229
- LOC107277290
- LOC107277294
- LOC107277344
- LOC107277365
- LOC107277543
- LOC107277638
- LOC107277816
- LOC107277859
- LOC107277963
- LOC107278016
- LOC107278044
- LOC107278117
- LOC107278144 (uncharacterized protein OsI_030282)
- LOC107278179
- LOC107278623
- LOC107278674
- LOC107278727
- LOC107278737
- LOC112937317
- LOC112937380
- LOC112937422
- LOC112937963
- LOC112937966
- LOC112938283
- LOC112938290
- LOC112938686
- LOC112938715
- LOC112939832
- LOC112939901
- LOC136351060
- LOC136351148
- LOC136354082
- LOC136355196
- LOC4323858
- LOC4323913
- LOC4323970
- LOC4324084
- LOC4324197
- LOC4324248 (probable pectinesterase/pectinesterase inhibitor 61)
- LOC4324289
- LOC4324348
- LOC4324536
- LOC4324640
- LOC4324847
- LOC4325467
- LOC4325510: PMID 22443345, 32131749
- LOC4325521
- LOC4325611
- LOC4325619
- LOC4325702
- LOC4325829
- LOC4325868
- LOC4325988 (tetraketide alpha-pyrone reductase 2)
- LOC4326119
- LOC4326274
- LOC4326290
- LOC4326342
- LOC4326360
- LOC4326388
- LOC4326526
- LOC4326586
- LOC4326681
- LOC4326705
- LOC4326810
- LOC4326925
- LOC4326940
- LOC4326993 (pto-interacting protein 1)
- LOC4327069
- LOC4327116
- LOC4327281
- LOC4327491 (cation/H(+) antiporter 15)
- LOC4327560
- LOC4327562
- LOC4327677
- LOC4327780
- LOC4327808 (beta-galactosidase 1-like)
- LOC4328077
- LOC4328078 (probable metal-nicotianamine transporter YSL8)
- LOC4328091
- LOC4328162
- LOC4328165
- LOC4328169
- LOC4328209
- LOC4328222 (uncharacterized LOC4328222)
- LOC4328309
- LOC4328325
- LOC4328379
- LOC4328473
- LOC4328548
- LOC4328617
- LOC4328634
- LOC4328714
- LOC4328739
- LOC4328744
- LOC4328800
- LOC4328986: PMID 32131749, 32676852
- LOC4329236 (phosphatidylinositol/phosphatidylcholine transfer protein SFH3)
- LOC4329295
- LOC4329299
- LOC4329394
- LOC4329538
- LOC4329595
- LOC4329683
- LOC4329746
- LOC4329773
- LOC4329816
- LOC4330002
- LOC4330112 (plant UBX domain-containing protein 7)
- LOC4330114
- LOC4330215
- LOC4330233
- LOC4330341 (cytosolic sulfotransferase 13)
- LOC4330358
- LOC4330584
- LOC4330594 (amino acid transporter AVT6A)
- LOC4330630
- LOC4330684
- LOC4330748
- LOC4330912
- LOC4330956
- LOC4331015
- LOC4331023
- LOC4331063
- LOC4331126
- LOC4331257
- LOC4331264
- LOC4331269
- LOC4331323
- LOC4331325
- LOC4331326
- LOC4331542
- LOC4331566
- LOC4331733
- LOC4331892 (WEB family protein At5g16730, chloroplastic)
- LOC4331909
- LOC4331965
- LOC4332070
- LOC4332124
- LOC4332128
- LOC4332335: PMID 21226959, 28761138
- LOC4332445
- LOC4332497 (phosphoinositide phospholipase C 4)
- LOC4332569
- LOC4332625
- LOC4332855 (uncharacterized LOC4332855)
- LOC4332883
- LOC4332911
- LOC4332938
- LOC4332976
- LOC4333008
- LOC4333049
- LOC4333279
- LOC4333323
- LOC4333420
- LOC4333663
- LOC4333720
- LOC4333819
- LOC4333820
- LOC4333927 (uncharacterized LOC4333927)
- LOC4333968
- LOC4334050
- LOC4334113
- LOC4334416
- LOC4334585
- LOC4334664
- LOC4334665
- LOC4334718
- LOC4334732
- LOC4334760
- LOC4334867
- LOC4334870 (uncharacterized LOC4334870)
- LOC4334883
- LOC4334887
- LOC4334900
- LOC4334954
- LOC4335120 (defensin J1-2)
- LOC4335333
- LOC4335346
- LOC4335373
- LOC4335464
- LOC4335465
- LOC4335467
- LOC4335493
- LOC4335504
- LOC4335712
- LOC4335788
- LOC4335806
- LOC4336041
- LOC4336063
- LOC4336303
- LOC4336356
- LOC4336498
- LOC4336604
- LOC4336623
- LOC4336641
- LOC4336712 (cytochrome P450 87A3-like)
- LOC4336725: PMID 21226959, 28838125
- LOC4336794
- LOC4336865 (transcription factor EAT1-like): PMID 21226959, 23385589
- LOC4336902
- LOC4337017
- LOC4337031
- LOC4337170
- LOC4337183
- LOC4337224
- LOC4337342
- LOC4337432
- LOC4337815
- LOC4337930
- LOC4338064
- LOC4338083
- LOC4338144
- LOC4338145
- LOC4338179
- LOC4338197
- LOC4338223
- LOC4338277
- LOC4338290
- LOC4338293
- LOC4338381
- LOC4338405
- LOC4338510
- LOC4338544
- LOC4338597
- LOC4338720
- LOC4338866
- LOC4339030
- LOC4339043
- LOC4339122
- LOC4339128
- LOC4339134
- LOC4339135
- LOC4339141 (L-ascorbate oxidase homolog)
- LOC4339167
- LOC4339177
- LOC4339389
- LOC4339407
- LOC4339485: PMID 22443345, 23208453, 24550073, 26081459
- LOC4339495
- LOC4339586
- LOC4339662
- LOC4339679 (phospholipase A1-II 6)
- LOC4339772
- LOC4339785 (phosphatidylinositol 4-kinase gamma 4)
- LOC4339813
- LOC4339818
- LOC4339956
- LOC4340099
- LOC4340103
- LOC4340312
- LOC4340350
- LOC4340371
- LOC4340402
- LOC4340468
- LOC4340527
- LOC4340561
- LOC4340606
- LOC4340771
- LOC4340924
- LOC4340943
- LOC4341023
- LOC4341066
- LOC4341242
- LOC4341243 (exopolygalacturonase)
- LOC4341257
- LOC4341289
- LOC4341367
- LOC4341389
- LOC4341413
- LOC4341414
- LOC4341486: PMID 21226959, 23220695, 25138437
- LOC4341514
- LOC4341515
- LOC4341600
- LOC4341605
- LOC4341663
- LOC4341714
- LOC4341755
- LOC4341759
- LOC4341762
- LOC4341850
- LOC4341879
- LOC4341982
- LOC4342144
- LOC4342177
- LOC4342421
- LOC4342545
- LOC4342576 (B3 domain-containing protein Os07g0183200-like)
- LOC4342579
- LOC4342611 (putative F-box/kelch-repeat protein At3g17280)
- LOC4342686
- LOC4342689
- LOC4342805
- LOC4342820
- LOC4342864
- LOC4342898
- LOC4342910
- LOC4342927
- LOC4342972
- LOC4343009: PMID 21226959, 28095114
- LOC4343109 (CRIB domain-containing protein RIC7)
- LOC4343204
- LOC4343240
- LOC4343251
- LOC4343314
- LOC4343429
- LOC4343453
- LOC4343572
- LOC4343761
- LOC4343833
- LOC4344105 (probable galacturonosyltransferase-like 4)
- LOC4344369
- LOC4344609
- LOC4344642
- LOC4344742 (uncharacterized LOC4344742)
- LOC4344744
- LOC4344776 (protein MIZU-KUSSEI 1)
- LOC4344957 (Uncharacterized protein Os08g0218700/LOC_Os08g12160)
- LOC4344958
- LOC4344966
- LOC4344976
- LOC4345222
- LOC4345274
- LOC4345413
- LOC4345419
- LOC4345500
- LOC4345517
- LOC4345563
- LOC4345666
- LOC4345695
- LOC4345748
- LOC4345853
- LOC4345903
- LOC4345929
- LOC4345999
- LOC4346070 (pollen receptor-like kinase 4)
- LOC4346223
- LOC4346242
- LOC4346325 (polcalcin Phl p 7)
- LOC4346331
- LOC4346354
- LOC4346603 (outer envelope pore protein 16-3, chloroplastic/mitochondrial)
- LOC4346647
- LOC4346654 (GPI-anchored protein LLG1)
- LOC4346655
- LOC4346934 (cysteine endopeptidase RepA-like)
- LOC4347136
- LOC4347232
- LOC4347267 (protein WEAK CHLOROPLAST MOVEMENT UNDER BLUE LIGHT 1)
- LOC4347411
- LOC4347462
- LOC4347476
- LOC4347564
- LOC4347753
- LOC4347845
- LOC4347926
- LOC4347928
- LOC4347953
- LOC4348241
- LOC4348316
- LOC4348317
- LOC4348337
- LOC4348467
- LOC4348547
- LOC4348577
- LOC4348583
- LOC4348620
- LOC4348679 (BTB/POZ and MATH domain-containing protein 1)
- LOC4348827
- LOC4348840
- LOC4348868
- LOC4348890
- LOC4348937: PMID 21226959, 30466580
- LOC4349048
- LOC4349108
- LOC4349291
- LOC4349301
- LOC4349306
- LOC4349570
- LOC4349614
- LOC4349714
- LOC4349804 (alpha carbonic anhydrase 7)
- LOC4349833
- LOC4349875
- LOC4349972
- LOC4349980
- LOC4349981 (uncharacterized LOC4349981)
- LOC4349984
- LOC4350375
- LOC4350505
- LOC4350552
- LOC4350576
- LOC4350651
- LOC4350752
- LOC4350790
- LOC4350833
- LOC4350839
- LOC4350863
- LOC4350921
- LOC4350943
- LOC4351057
- LOC4351129
- LOC4351130
- LOC4351154
- LOC4351331
- LOC4351361
- LOC4351470
- LOC4351529
- LOC4351579
- LOC4351651
- LOC4351825 (probable calcium-binding protein CML28)
- LOC4351829
- LOC4351840
- LOC4351870
- LOC4351887 (PYK10-binding protein 1)
- LOC4351922 (caffeoylshikimate esterase)
- LOC4352234
- LOC4352239
- LOC4352446
- LOC4352454
- LOC4352536
- LOC4352600
- LOC4352620
- LOC4352690
- LOC4352742
- LOC4352820 (uncharacterized LOC4352820)
- LOC4352877
- LOC4352922
- LOC9266125
- LOC9266250
- LOC9266274
- LOC9266545
- LOC9266580
- LOC9266602 (uncharacterized LOC9266602)
- LOC9266629
- LOC9266716
- LOC9266884
- LOC9266909
- LOC9266919
- LOC9266969 (uncharacterized LOC9266969)
- LOC9267291 (cation/H(+) antiporter 15)
- LOC9267337
- LOC9267959 (RGG repeats nuclear RNA binding protein C)
- LOC9268117
- LOC9268353
- LOC9268461
- LOC9268679
- LOC9268830
- LOC9268901
- LOC9268929
- LOC9269201 (phosphatidylinositol 4-phosphate 5-kinase 4)
- LOC9269266
- LOC9269293
- LOC9269432
- LOC9269603
- LOC9269628
- LOC9269825
- LOC9269887
- LOC9269994 (uncharacterized LOC9269994)
- LOC9270193
- LOC9270359
- LOC9270407
- LOC9270461
- LOC9270524
- LOC9270824 (cation/H(+) antiporter 19)
- LOC9270842
- LOC9270966
- LOC9271003
- LOC9271168
- LOC9271179 (protein TIFY 11g)
- LOC9271223
- LOC9271346
- LOC9271469
- LOC9271678
- LOC9271833
- LOC9271980
- LOC9272176
- LOC9272432
- LOC9272586 (cation/H(+) antiporter 15)
- LOC9272693
- LOC_Os01g01990
- LOC_Os01g03670
- LOC_Os01g04730
- LOC_Os01g05670
- LOC_Os01g09320
- LOC_Os01g10000
- LOC_Os01g10040
- LOC_Os01g10470
- LOC_Os01g10890
- LOC_Os01g11080
- LOC_Os01g12020
- LOC_Os01g13440
- LOC_Os01g13500
- LOC_Os01g14850
- LOC_Os01g14940
- LOC_Os01g15610
- LOC_Os01g15830
- LOC_Os01g16470
- LOC_Os01g17390
- LOC_Os01g18870
- LOC_Os01g19860
- LOC_Os01g20970
- LOC_Os01g21970
- LOC_Os01g23800
- LOC_Os01g23880
- LOC_Os01g27190
- LOC_Os01g33060
- LOC_Os01g34520
- LOC_Os01g35320
- LOC_Os01g36760
- LOC_Os01g37950
- LOC_Os01g38750
- LOC_Os01g39399
- LOC_Os01g39710
- LOC_Os01g40130
- LOC_Os01g40650
- LOC_Os01g41170
- LOC_Os01g41300
- LOC_Os01g41710
- LOC_Os01g48410
- LOC_Os01g48770
- LOC_Os01g49650
- LOC_Os01g53240
- LOC_Os01g53710
- LOC_Os01g56530
- LOC_Os01g57110
- LOC_Os01g58910
- LOC_Os01g59360
- LOC_Os01g63690
- LOC_Os01g65590
- LOC_Os01g65880
- LOC_Os01g66700
- LOC_Os01g68030
- LOC_Os01g69020
- LOC_Os01g71240
- LOC_Os01g74450
- LOC_Os02g01190
- LOC_Os02g01980
- LOC_Os02g03490
- LOC_Os02g03510
- LOC_Os02g03650
- LOC_Os02g07260
- LOC_Os02g07580
- LOC_Os02g07820
- LOC_Os02g07900
- LOC_Os02g08090
- LOC_Os02g08250
- LOC_Os02g09420
- LOC_Os02g10250
- LOC_Os02g10470
- LOC_Os02g10530
- LOC_Os02g13580
- LOC_Os02g17240
- LOC_Os02g18350
- LOC_Os02g19340
- LOC_Os02g22770
- LOC_Os02g24430
- LOC_Os02g24810
- LOC_Os02g25130
- LOC_Os02g29860
- LOC_Os02g30200
- LOC_Os02g31950
- LOC_Os02g32080
- LOC_Os02g32740
- LOC_Os02g35300
- LOC_Os02g36580
- LOC_Os02g39380
- LOC_Os02g39950
- LOC_Os02g41820
- LOC_Os02g44630
- LOC_Os02g45530
- LOC_Os02g49340
- LOC_Os02g49350
- LOC_Os02g49870
- LOC_Os02g50980
- LOC_Os02g50990
- LOC_Os02g55600
- LOC_Os02g55800
- LOC_Os02g55820
- LOC_Os03g02740
- LOC_Os03g07480
- LOC_Os03g08790
- LOC_Os03g10320
- LOC_Os03g10334
- LOC_Os03g10640
- LOC_Os03g11350
- LOC_Os03g12570
- LOC_Os03g14140
- LOC_Os03g14450
- LOC_Os03g15710
- LOC_Os03g16840
- LOC_Os03g18420
- LOC_Os03g21880
- LOC_Os03g22460
- LOC_Os03g24300
- LOC_Os03g27110
- LOC_Os03g27200
- LOC_Os03g28260
- LOC_Os03g33660
- LOC_Os03g37700
- LOC_Os03g39610
- LOC_Os03g41070
- LOC_Os03g45120
- LOC_Os03g46110
- LOC_Os03g47910
- LOC_Os03g49600
- LOC_Os03g50280
- LOC_Os03g51210
- LOC_Os03g51470
- LOC_Os03g53550
- LOC_Os03g54980
- LOC_Os03g56241
- LOC_Os03g56940
- LOC_Os03g59380
- LOC_Os03g60390
- LOC_Os04g08280
- LOC_Os04g11050
- LOC_Os04g11195
- LOC_Os04g11200
- LOC_Os04g14820
- LOC_Os04g17120
- LOC_Os04g18400
- LOC_Os04g21340
- LOC_Os04g25420
- LOC_Os04g27950
- LOC_Os04g28540
- LOC_Os04g29050
- LOC_Os04g32330
- LOC_Os04g32680
- LOC_Os04g32920
- LOC_Os04g33200
- LOC_Os04g33710
- LOC_Os04g33930
- LOC_Os04g34699
- LOC_Os04g37680
- LOC_Os04g38560
- LOC_Os04g39590
- LOC_Os04g42060
- LOC_Os04g44600
- LOC_Os04g47250
- LOC_Os04g47470
- LOC_Os04g48210
- LOC_Os04g50216
- LOC_Os04g55660
- LOC_Os04g57260
- LOC_Os04g57350
- LOC_Os04g57560
- LOC_Os04g58120
- LOC_Os04g59120
- LOC_Os05g01820
- LOC_Os05g02470
- LOC_Os05g03299
- LOC_Os05g03339
- LOC_Os05g07700
- LOC_Os05g09580
- LOC_Os05g11860
- LOC_Os05g16315
- LOC_Os05g20150
- LOC_Os05g20620
- LOC_Os05g23560
- LOC_Os05g23580
- LOC_Os05g30400
- LOC_Os05g30580
- LOC_Os05g30940
- LOC_Os05g33580
- LOC_Os05g35266
- LOC_Os05g35740
- LOC_Os05g37560
- LOC_Os05g38180
- LOC_Os05g38770
- LOC_Os05g40010
- LOC_Os05g41110
- LOC_Os05g41870
- LOC_Os05g44120
- LOC_Os05g44760
- LOC_Os05g46530
- LOC_Os05g47980
- LOC_Os05g49170
- LOC_Os05g51090
- LOC_Os05g51530
- LOC_Os06g02144
- LOC_Os06g03390
- LOC_Os06g05260
- LOC_Os06g05272
- LOC_Os06g09000
- LOC_Os06g10210
- LOC_Os06g12320
- LOC_Os06g12350
- LOC_Os06g16290
- LOC_Os06g17110
- LOC_Os06g17120
- LOC_Os06g19490
- LOC_Os06g20480
- LOC_Os06g26030
- LOC_Os06g36010
- LOC_Os06g37680
- LOC_Os06g38980
- LOC_Os06g39050
- LOC_Os06g40150
- LOC_Os06g40890
- LOC_Os06g41520
- LOC_Os06g42080
- LOC_Os06g42310
- LOC_Os06g44660
- LOC_Os06g46560
- LOC_Os06g46680
- LOC_Os06g48050
- LOC_Os06g48320
- LOC_Os06g50100
- LOC_Os07g01770
- LOC_Os07g01780
- LOC_Os07g02170
- LOC_Os07g07130
- LOC_Os07g11060
- LOC_Os07g13280
- LOC_Os07g14770
- LOC_Os07g26480
- LOC_Os07g29280
- LOC_Os07g31300
- LOC_Os07g37100
- LOC_Os07g37850
- LOC_Os07g38380
- LOC_Os07g40490
- LOC_Os07g40740
- LOC_Os07g42660
- LOC_Os07g46210
- LOC_Os07g49100
- LOC_Os08g01090
- LOC_Os08g01410
- LOC_Os08g03060
- LOC_Os08g03450
- LOC_Os08g03520
- LOC_Os08g03682
- LOC_Os08g04000
- LOC_Os08g04550
- LOC_Os08g10500
- LOC_Os08g13310
- LOC_Os08g19050
- LOC_Os08g19790
- LOC_Os08g23220
- LOC_Os08g29770
- LOC_Os08g34210
- LOC_Os08g35770
- LOC_Os08g36810
- LOC_Os08g36860
- LOC_Os08g38250
- LOC_Os08g38300
- LOC_Os08g40150
- LOC_Os08g41950
- LOC_Os08g43240
- LOC_Os08g43290: PMID 1463854, 19091874
- LOC_Os08g44840
- LOC_Os08g45150
- LOC_Os09g01134
- LOC_Os09g02370
- LOC_Os09g03890
- LOC_Os09g08379
- LOC_Os09g08430
- LOC_Os09g12900
- LOC_Os09g13930
- LOC_Os09g15770
- LOC_Os09g16970
- LOC_Os09g22160
- LOC_Os09g23060
- LOC_Os09g23290
- LOC_Os09g26440
- LOC_Os09g28790
- LOC_Os09g29380
- LOC_Os09g29990
- LOC_Os09g30040
- LOC_Os09g30050
- LOC_Os09g30478
- LOC_Os09g32240
- LOC_Os09g35700
- LOC_Os09g35800
- LOC_Os09g39340
- LOC_Os10g05630
- LOC_Os10g05720
- LOC_Os10g16880
- LOC_Os10g21910
- LOC_Os10g24000
- LOC_Os10g25230
- LOC_Os10g32590
- LOC_Os10g32810
- LOC_Os10g33640
- LOC_Os10g33990
- LOC_Os10g35930
- LOC_Os10g37400
- LOC_Os10g37420
- LOC_Os10g38070
- LOC_Os10g39130
- LOC_Os10g40170
- LOC_Os10g40300
- LOC_Os10g42340
- LOC_Os10g42620
- LOC_Os11g05520
- LOC_Os11g06790
- LOC_Os11g07280
- LOC_Os11g09280
- LOC_Os11g12400
- LOC_Os11g18860
- LOC_Os11g18919
- LOC_Os11g19160
- LOC_Os11g23220
- LOC_Os11g24890
- LOC_Os11g26620
- LOC_Os11g30560
- LOC_Os11g41610
- LOC_Os11g43630
- LOC_Os11g44270
- LOC_Os12g07230
- LOC_Os12g07700
- LOC_Os12g09880
- LOC_Os12g11420
- LOC_Os12g12860
- LOC_Os12g15270
- LOC_Os12g18080
- LOC_Os12g18960
- LOC_Os12g29590
- LOC_Os12g30320
- LOC_Os12g31430
- LOC_Os12g35710
- LOC_Os12g36630
- LOC_Os12g37870
- LOC_Os12g38900
- LOC_Os12g42170
- LOC_Os12g42650
- LOC_Os12g44350
- Orysa
- Os01g0159500
- Os01g0213100
- Os01g0245700
- Os01g0245800
- Os01g0335550
- Os01g0351700
- Os01g0372300
- Os01g0583600
- Os01g0586400
- Os01g0586500
- Os01g0641200
- Os01g0641600
- Os01g0705900
- Os01g0709300
- Os01g0877400
- Os01g0919200: PMID 24550073, 32676852
- Os02g0127300
- Os02g0160100
- Os02g0165800
- Os02g0171700
- Os02g0308300
- Os02g0446100
- Os02g0520500
- Os02g0521800
- Os02g0619300
- Os02g0796200
- Os02g0834800
- Os03g0130200
- Os03g0281700
- Os03g0302350
- Os03g0328200
- Os03g0357600
- Os03g0575950
- Os03g0700600
- Os03g0717500
- Os03g0720166
- Os03g0818950
- Os04g0147400
- Os04g0183900
- Os04g0191000
- Os04g0220800
- Os04g0267000
- Os04g0328900
- Os04g0331600
- Os04g0371500
- Os04g0385000
- Os04g0398900
- Os04g0456000
- Os04g0502000
- Os04g0550300
- Os04g0595000
- Os04g0668300
- Os04g0668400
- Os05g0183200
- Os05g0183400
- Os05g0204037
- Os05g0228900
- Os05g0289100
- Os05g0311600
- Os05g0425301
- Os05g0540500
- Os06g0117800
- Os06g0122900
- Os06g0150000
- Os06g0252800
- Os06g0526200
- Os06g0547500
- Os06g0584000
- Os06g0610100
- Os06g0612550
- Os06g0660600
- Os06g0662700
- Os06g0662800
- Os07g0183300
- Os07g0528200
- Os07g0609550
- Os07g0628100
- Os08g0163800
- Os08g0163900
- Os08g0167300
- Os08g0263100
- Os08g0353050
- Os08g0449901
- Os08g0451300
- Os08g0505700
- Os08g0540550
- Os09g0267350
- Os09g0282980
- Os09g0283000
- Os09g0429100
- Os09g0434550
- Os09g0477100
- Os09g0566700
- Os10g0264950
- Os10g0331400
- Os10g0392900
- Os10g0395150
- Os10g0476100
- Os10g0570700
- Os11g0264900
- Os11g0286500
- Os11g0296900
- Os11g0440422
- Os11g0464001
- Os11g0485700
- Os11g0537900
- Os11g0620800
- Os11g0682500
- Os12g0109100
- Os12g0183900
- Os12g0276000
- Os12g0417600
- Os12g0440400
- Os12g0457200
- Os12g0483600
- Os12g0577350
- Os12g0636900
- OsEXPB13
- OSJNBa0091F23.24
- OsPGL10
- OsPUB13
- OsRALF-25
- OsRALF-26
- OsSTA10
- OsSTA110
- OsSTA111
- OsSTA17
- OsSTA170
- OsWD40-196
- P0556B08.11-1
- Pho1
- TDR: PMID 21226959, 24755456, 32391618
- TIP5;1

Markers, experimental evidence (52):
- LOC_Os01g59660: PMID 14688295, 20590996
- LOC_Os01g62430: PMID 12091721
- LOC_Os05g51900: PMID 30675653
- LOC_Os02g34680: PMID 8704128
- LOC4343113 (hexokinase-1-like): PMID 30902896
- LOC4325164 (transcription factor TIP2-like): PMID 24755456, 24894043, 28262713, 28769961, 29432414, 30610522
- Os06g0610300: PMID 33450933
- LOC9271572 (MADS-box transcription factor 3-like): PMID 30715478
- LOC_Os06g17450: PMID 30675653
- LOC_Os04g57490: PMID 17138695, 21467577
- LOC4329864 (glycosyl hydrolase 5 family protein): PMID 31073866
- LOC4327362 (transcription factor GAMYB-like): PMID 32149461
- LOC_Os11g37280: PMID 1463854, 17138695, 20610705
- LOC4339594 (rop guanine nucleotide exchange factor 9): PMID 32131749
- LOC_Os02g02820: PMID 24894043
- LOC_Os06g40550: PMID 23570336
- LOC4344594 (cytochrome P450 703A2-like): PMID 29355682
- LOC_Os01g10504: PMID 21297036
- LOC9272295 (ATP-citrate synthase alpha chain protein 2-like): PMID 31515447
- LOC_Os09g30320: PMID 10080707
- LOC4339361 (hexokinase-5-like): PMID 31671177
- LOC9271129 (uncharacterized LOC9271129): PMID 26697896
- LOC_Os04g44870: PMID 12091721
- LOC107275260 (tetraketide alpha-pyrone reductase 1): PMID 30885140
- LOC_Os05g28510: PMID 21499832
- LOC4328935 (F-box/kelch-repeat protein At3g61590): PMID 33450933
- LOC_Os08g31080: PMID 27796586
- LOC4344784 (nuclear transcription factor Y subunit B-11-like): PMID 31270366, 33450933
- LOC4347213 (PHD finger protein PERSISTENT TAPETAL CELL 1-like): PMID 30610522
- LOC_Os03g07250: PMID 20086189
- Os07g0592000: PMID 31300138
- LOC4336691 (putative Myb family transcription factor At1g14600): PMID 32680975, 32723808
- LOC_Os05g01550: PMID 8704128
- LOC4324906 (LOB domain-containing protein 6-like): PMID 25324400
- LOC4334841 (gibberellin 20 oxidase 1-like): PMID 33450933
- LOC_Os12g28750: PMID 18248596
- LOC4348109 (probable non-specific lipid-transfer protein AKCS9): PMID 23907515
- LOC_Os08g02380: PMID 17279367
- LOC4335981 (aspartyl protease 37): PMID 24894043
- LOC9272494 (transcription factor MYB80-like): PMID 32142141
- LOC_Os07g14340: PMID 30675653
- LOC4330012 (very-long-chain aldehyde decarbonylase GL1-4-like): PMID 30237804
- LOC4333910 (PHD finger protein MALE MEIOCYTE DEATH 1): PMID 31021015
- LOC4336991 (protein argonaute 2-like): PMID 30902896
- LOC_Os01g70440: PMID 16897470
- LOC_Os06g49840: PMID 12506001, 12905025
- LOC9271527 (GDSL esterase/lipase 7): PMID 32029522
- LOC_Os04g13540: PMID 22943852
- LOC_Os06g08380: PMID 16556979
- LOC_Os07g36460: PMID 16141453, 20590996
- LOC4329292 (probable L-type lectin-domain containing receptor kinase S.7): PMID 32270203
- LOC4330641 (uncharacterized LOC4330641): PMID 33031564

Cell type: anther, flower
Plant Ontology: PO:0009066
